Organism: Mus musculus
Source: Gene Ontology annotations
Aspect: biological process
Evidence codes: IBA biological aspect of ancestor

Genes annotated directly (2):
- Tmem44 (transmembrane protein 44): involved in, IBA
- Slc66a1 (solute carrier family 66 member 1): involved in, IBA

GO term: basic amino acid transmembrane export from vacuole
The directed movement of basic amino acids out of the vacuole, across the vacuolar membrane.
Identifier: GO:0034488
Parent terms: is a amino acid transmembrane export from vacuole; is a vacuolar amino acid transmembrane transport; is a basic amino acid transmembrane transport
